# endothelial tube morphogenesis (GO:0061154)

Organism: Danio rerio
Source: FishEnrichr library GO Biological Process 2018
Set type: genes annotated to a Gene Ontology biological process

Genes (11):
cdh5 egfra krit1 meis1b msna pard3ab ppp2r2aa ppp2r2ab ptprbl sh3gl3b sh3kbp1
